Organism: Homo sapiens
Source: DrugCentral

Targets (4):
- ADRA2A (adrenoceptor alpha 2A): agonist; mechanism of action; pKi 8.36; gpcr
- ADRA2B (adrenoceptor alpha 2B): pKi 7.17; gpcr
- ADRA2C (adrenoceptor alpha 2C): pKi 7.16; gpcr
- HTR1A (5-hydroxytryptamine receptor 1A): pKi 6.9; gpcr

Compound: lofexidine
